TG(20:4(8Z,11Z,14Z,17Z)/20:1(11Z)/20:4(8Z,11Z,14Z,17Z))
Homo sapiens, Harmonizome dataset HMDB Metabolites of Enzymes

Link: http://www.hmdb.ca/metabolites/HMDB55591
Set type: metabolite
Association: protein-metabolite associations by manual literature curation
Measurement: association by literature curation

Genes (34):
APOA1 APOA4 APOA5 APOB APOC3 APOE CD36 CEL CES1 CETP CPT1A CPT1B CPT2 DGAT1 DGAT2 LIPA LIPC LIPE LIPF LIPG LPL MGLL MOGAT1 MOGAT2 MOGAT3
MTTP P4HB PLB1 PNLIP PNLIPRP1 PNLIPRP2 PNPLA3 PNPLA4 SLC27A1
